Organism: Caenorhabditis elegans
Source: Alliance of Genome Resources disease annotations
Further genes annotated only to more specific terms: 1251
Evidence codes: IEA electronic annotation; IMP mutant phenotype; ISO sequence orthology

Associated genes (153):
- aakg-1: implicated via orthology, IEA based on SNF4Aγ (Dme)
- aco-1: implicated via orthology, IEA based on IREB2 (Hsa)
- aco-2: implicated via orthology, IEA based on ACO1 (Sce)
- age-1: implicated via orthology, IEA based on Pi3K92E (Dme)
- apl-1: implicated via orthology, IEA based on APP (Hsa) | marker via orthology, IEA based on Aplp2 (Rno)
- apt-9 (ADP-ribosylation factor-binding protein GGA1): implicated via orthology, IEA based on Gga (Dme)
- atg-7: marker via orthology, IEA based on Atg7 (Rno)
- atx-3: implicated via orthology, IEA based on ATXN3 (Hsa)
- bcl-11: implicated via orthology, IEA based on Cph (Dme)
- blos-9: implicated via orthology, IEA based on borcs8 (Dre)
- C16C10.1: implicated via orthology, IEA based on Shawn (Dme)
- C30G12.2: implicated via orthology, IEA based on sni (Dme)
- C45B2.6 (phospholipase A2): implicated via orthology, IEA based on iPLA2-VIA (Dme)
- C55A6.3: implicated via orthology, IEA based on sni (Dme)
- C55A6.4: implicated via orthology, IEA based on sni (Dme)
- C55A6.6: implicated via orthology, IEA based on sni (Dme)
- C55A6.7: implicated via orthology, IEA based on sni (Dme)
- ccpp-1: implicated via orthology, IEA based on AGTPBP1 (Hsa)
- cdc-48.1: implicated via orthology, IEA based on TER94 (Dme)
- cdc-48.2: implicated via orthology, IEA based on TER94 (Dme)
- cdka-1: implicated via orthology, IEA based on Cdk5α (Dme)
- ced-1: implicated via orthology, IEA based on drpr (Dme)
- cey-2: implicated, IMP (ok902) PMID:34172445; IMP PMID:34172445
- cey-3: implicated, IMP PMID:34172445; IMP (rrr11) PMID:34172445
- cst-1: implicated via orthology, IEA based on hpo (Dme)
- cst-2: implicated via orthology, IEA based on hpo (Dme)
- ctl-1: marker via orthology, IEA based on Cat (Rno)
- ctl-2: marker via orthology, IEA based on Cat (Rno)
- ctl-3: marker via orthology, IEA based on Cat (Rno)
- cup-5: implicated via orthology, IEA based on Trpml (Dme)
- deg-1: implicated, IMP (u38) PMID:2342572
- deg-3 (Acetylcholine receptor subunit alpha-type deg-3): implicated, IMP (u662) PMID:7718248; IMP (u662) PMID:19017226
- dhc-1: implicated via orthology, IEA based on Dhc64C (Dme)
- dhs-12: implicated via orthology, IEA based on sni (Dme)
- dhs-31: implicated via orthology, IEA based on sni (Dme)
- dnj-13 (DnaJ homolog subfamily B member 13): implicated via orthology, IEA based on DNAJB1 (Hsa), DnaJ-1 (Dme)
- dsh-1: implicated via orthology, IEA based on dsh (Dme)
- dsh-2: implicated via orthology, IEA based on dsh (Dme)
- eat-4: implicated via orthology, IEA based on VGlut1 (Dme)
- efsc-1: implicated via orthology, IEA based on eEFSec (Dme)
- F20G2.1: implicated via orthology, IEA based on sni (Dme)
- F20G2.2: implicated via orthology, IEA based on sni (Dme)
- F33D4.4: implicated via orthology, IEA based on ifc (Dme)
- F38A5.2: implicated via orthology, IEA based on Trabd (Dme)
- F42G2.5: implicated via orthology, IEA based on Vap33 (Dme)
- F59F5.3: implicated via orthology, IEA based on CSF1R (Hsa)
- figo-1 (SAC domain-containing protein): implicated via orthology, IEA based on FIG4 (Dme)
- ftn-2: implicated via orthology, IEA based on FTL (Hsa)
- fust-1 (RNA-binding protein FUS): implicated via orthology, IEA based on EWSR1 (Hsa), FUS (Hsa)
- gap-3: implicated via orthology, IEA based on vap (Dme)
- glp-1: implicated via orthology, IEA based on N (Dme)
- glr-1: implicated, IMP (n2461) PMID:31306683
- glt-3: implicated, IMP (bz34) PMID:19054279; IMP PMID:25422944
- glt-4: implicated via orthology, IEA based on Eaat1 (Dme)
- gop-1: implicated via orthology, IEA based on Clec16a (Mmu)
- gos-28: implicated via orthology, IEA based on Gos28 (Dme)
- got-2.1: marker via orthology, IEA based on Got2 (Rno)
- got-2.2 (Aspartate aminotransferase): marker via orthology, IEA based on Got2 (Rno)
- gsk-3 (Glycogen synthase kinase-3): implicated via orthology, IEA based on sgg (Dme)
- hop-1: implicated via orthology, IEA based on Psn (Dme)
- hrpa-1: implicated via orthology, IEA based on Hrb98DE (Dme)
- hsf-1: implicated, IMP PMID:12750521
- hsp-110: implicated via orthology, IEA based on HSPA4L (Hsa), Hsp110 (Dme)
- hsp-16.1: implicated, IMP PMID:12750521
- htt-1: implicated via orthology, IEA based on HTT (Hsa), htt (Dme)
- ipla-2: implicated via orthology, IEA based on iPLA2-VIA (Dme)
- ipla-3: implicated via orthology, IEA based on iPLA2-VIA (Dme)
- K04F10.1: implicated via orthology, IEA based on ATXN1 (Hsa)
- kin-19: implicated via orthology, IEA based on HRR25 (Sce)
- kin-20: implicated via orthology, IEA based on HRR25 (Sce)
- letm-1: implicated via orthology, IEA based on LETM1 (Hsa)
- lin-12: implicated via orthology, IEA based on N (Dme)
- manf-1: implicated via orthology, IEA based on Manf (Dme)
- mec-17: implicated, IMP (ok2109) PMID:24373971; IMP (ky850) PMID:24373971
- mec-4: implicated, IMP PMID:8107806
- mef-2: implicated via orthology, IEA based on Mef2 (Dme)
- micu-1: implicated, IMP PMID:31983639
- mig-5 (Segment polarity protein dishevelled homolog mig-5): implicated via orthology, IEA based on dsh (Dme)
- miro-1: implicated via orthology, IEA based on Miro (Dme)
- moag-4: implicated via orthology, IEA based on YDL085C-A (Sce)
- mtm-10 (Myotubularin phosphatase domain-containing protein): implicated, IMP (ok2711) PMID:35101447; IMP (ac270) PMID:35101447
- ncl-1: implicated via orthology, IEA based on brat (Dme)
- nep-2: implicated via orthology, IEA based on MME (Hsa)
- nmat-1: implicated via orthology, IEA based on Nmnat (Dme)
- nmat-2: implicated via orthology, IEA based on Nmnat (Dme)
- nmr-1: implicated, IMP (ak4) PMID:31306683
- npl-4.1: implicated via orthology, IEA based on Npl4 (Dme)
- npl-4.2: implicated via orthology, IEA based on Npl4 (Dme)
- npp-16: implicated via orthology, IEA based on Nup50 (Dme)
- nte-1: implicated via orthology, IEA based on sws (Dme)
- nte-2: implicated via orthology, IEA based on sws (Dme)
- par-1: implicated via orthology, IEA based on par-1 (Dme)
- pas-5: implicated via orthology, IEA based on Prosα5 (Dme)
- pas-7: implicated via orthology, IEA based on Prosα7 (Dme)
- pbs-5: implicated via orthology, IEA based on Prosβ5 (Dme)
- pbs-6: implicated via orthology, IEA based on Prosβ6 (Dme)
- pkc-2: implicated, ISO PMID:28716951
- poml-1: implicated, IMP PMID:26941331
- ptc-1: implicated via orthology, IEA based on ptc (Dme)
- ptc-3 (Protein patched homolog 3): implicated via orthology, IEA based on ptc (Dme)
- ptl-1: implicated via orthology, IEA based on tau (Dme)
- rho-1: implicated via orthology, IEA based on Rho1 (Dme)
- rpn-1: implicated via orthology, IEA based on Rpn1 (Dme)
- rpn-7 (26S proteasome non-ATPase regulatory subunit 6): implicated via orthology, IEA based on Rpn7 (Dme)
- rpn-8: implicated via orthology, IEA based on Rpn8 (Dme)
- rpt-2: implicated via orthology, IEA based on Rpt2 (Dme)
- rpt-3: implicated via orthology, IEA based on Rpt3 (Dme)
- sco-1: implicated via orthology, IEA based on Scox (Dme)
- sdha-1: implicated via orthology, IEA based on SDH1 (Sce)
- sdha-2: implicated via orthology, IEA based on SDH1 (Sce)
- sdpn-1: implicated, IMP (ok1667) PMID:35771772
- sdz-8: implicated via orthology, IEA based on sni (Dme)
- sel-12: implicated via orthology, IEA based on Psn (Dme)
- skr-1: implicated via orthology, IEA based on SkpA (Dme)
- skr-2: implicated via orthology, IEA based on SkpA (Dme)
- skr-3: implicated via orthology, IEA based on SkpA (Dme)
- skr-4 (Skp1-related protein): implicated via orthology, IEA based on SkpA (Dme)
- skr-5: implicated via orthology, IEA based on SkpA (Dme)
- skr-6: implicated via orthology, IEA based on SkpA (Dme)
- slc-25A42: implicated via orthology, IEA based on SLC25A42 (Hsa)
- slc-5A12: implicated via orthology, IEA based on SLC5A6 (Hsa)
- spg-7: implicated via orthology, IEA based on Afg3l2 (Dme)
- sym-2: implicated, IMP (mn617) PMID:33554054
- T24D5.4: implicated via orthology, IEA based on wts (Dme)
- tbc-7: implicated via orthology, IEA based on sky (Dme)
- tbp-1: implicated via orthology, IEA based on Tbp (Dme)
- tdp-1: implicated via orthology, IEA based on TARDBP (Hsa), TBPH (Dme)
- tir-1: implicated via orthology, IEA based on Sarm (Dme)
- tli-1 (CUE domain-containing protein): implicated via orthology, IEA based on CUE5 (Sce)
- tomm-40: implicated via orthology, IEA based on Tom40 (Dme)
- tpi-1: implicated via orthology, IEA based on Tpi (Dme)
- trak-1: implicated via orthology, IEA based on milt (Dme)
- trp-2: implicated via orthology, IEA based on trp (Dme)
- tsp-17: implicated, IMP PMID:25474638
- ttm-5: implicated via orthology, IEA based on ifc (Dme)
- ubql-1: implicated via orthology, IEA based on UBQLN1 (Hsa), Ubqn (Dme)
- ubr-1: implicated via orthology, IEA based on UBR1 (Sce)
- ufd-1: implicated via orthology, IEA based on Ufd1 (Dme)
- unc-116 (Kinesin heavy chain): implicated via orthology, IEA based on Khc (Dme)
- vdac-1: implicated via orthology, IEA based on porin (Dme)
- vglu-2: implicated via orthology, IEA based on VGlut1 (Dme)
- vglu-3: implicated via orthology, IEA based on VGlut1 (Dme)
- vpr-1: implicated via orthology, IEA based on Vap33 (Dme)
- W03A5.2: implicated, ISO PMID:29959908
- wht-2: implicated via orthology, IEA based on st (Dme)
- wht-3 (ABC transporter ATP-binding protein/permease wht-3;ABC transporter domain-containing protein): implicated via orthology, IEA based on st (Dme)
- wht-6: implicated via orthology, IEA based on st (Dme)
- wht-8: implicated via orthology, IEA based on st (Dme)
- wts-1: implicated via orthology, IEA based on wts (Dme)
- Y38E10A.8: implicated via orthology, IEA based on EIF2AK2 (Hsa)
- Y71H2AM.6: implicated via orthology, IEA based on Ppcs (Dme)
- yap-1: implicated via orthology, IEA based on yki (Dme)
- ZK697.14 (DeHydrogenases, Short chain): implicated via orthology, IEA based on sni (Dme)

Disease: neurodegenerative disease
A central nervous system disease that results in the progressive deterioration of function or structure of neurons.
Identifier: DOID:1289
Synonyms: central nervous system degenerative diseases; degenerative disease; Degenerative Neurologic Disease; degenerative neurologic diseases; Degenerative Neurologic Disorder; degenerative neurologic disorders
Parent terms: is a central nervous system disease; is a nervous system disease
Child terms with annotated genes: synucleinopathy (250); hereditary ataxia (128); pontocerebellar hypoplasia (22); stress-induced childhood-onset neurodegeneration with variable ataxia and seizures (2); early-childhood-onset neurodegeneration with retinitis pigmentosa, sensorineural hearing loss, and demyelinating peripheral neuropathy (1); X-linked female-restricted neurodegenerative disorder with Parkinsonism and cognitive impairment (1); neurodevelopmental disorder with regression, abnormal movements, loss of speech, and seizures (1); neurodegeneration with ataxia, dystonia, and gaze palsy, childhood-onset (5); agenesis of the corpus callosum with peripheral neuropathy (1); Huntington's disease-like 2 (1); neurodegeneration with brain iron accumulation (16); secondary Parkinson disease (1); olivopontocerebellar atrophy (6); motor neuron disease (159); demyelinating disease (131); multiple system atrophy (11); prion disease (12); tauopathy (368); Nervous System Heredodegenerative Disorders (639); Nervous System Paraneoplastic Syndromes (14); TDP-43 Proteinopathies (127); primary cerebellar degeneration (140); eye degenerative disease (283)
